Organism: Homo sapiens
Source: Harmonizome dataset GeneRIF Biological Term Annotations
Set type: biological term
Association: gene-biological term associations from literature-supported statements describing functions of genes
Measurement: association by literature curation

Genes (35):
HPGD, GLI1, DNMT1, GH1, NFE2L2, HDAC2, PPARG, PTPRJ, CD74, MAPK14, BRCA2, CCN2, ODC1, CTNNB1, MIF, IGFBP6, PTGS2, GSTP1, LTF, IGF1, BRCA1, ESR1, GSTM1, STAT1, SELENBP1,
NFKB1, MMP3, CCND1, NOTCH1, NQO2, PTK2, BCL2, KEAP1, SFRP1, SRC

Gene list: chemoprevention
